# WASH complex

Organism: Xenopus tropicalis
Source: Gene Ontology annotations
Aspect: cellular component
Evidence codes: IBA biological aspect of ancestor; IEA electronic annotation; ISS sequence or structural similarity

A protein complex that localizes at the surface of endosomes, where it recruits and activates the Arp2/3 complex to induce actin polymerization. In human, the WASH complex is composed of F-actin-capping protein subunits alpha and beta, WASH1, FAM21, KIAA1033, KIAA0196 and CCDC53.

Genes annotated directly (5):
- washc1 (WASH complex subunit 1): part of, IEA; ISS; IBA
- washc2c (WASH complex subunit 2C): part of, IBA
- washc3 (WASH complex subunit 3): part of, IEA; IBA
- washc4 (WASH complex subunit 4): part of, IEA; IBA
- washc5 (WASH complex subunit 5): part of, IEA; ISS; IBA

Identifier: GO:0071203
Parent terms: is a protein-containing complex; part of cytoplasm
